S-adenosyl-L-methionine binding
Escherichia coli K-12, Gene Ontology annotations

Binding to S-adenosyl-L-methionine.

Identifier: GO:1904047
Parent terms: is a cation binding; is a sulfur compound binding
Aspect: molecular function
Evidence codes: IBA biological aspect of ancestor; IDA direct assay; IEA electronic annotation

Genes annotated directly (4):
- cmoA (carboxy-S-adenosyl-L-methionine synthase): enables, IEA
- dam (DNA adenine methyltransferase): enables, IDA PMID:1862071; IBA
- moaA (GTP 3',8'-cyclase): enables, IEA
- queE (putative 7-carboxy-7-deazaguanine synthase QueE): enables, IEA

Complexes and other annotated entities (1):
- Type I restriction-modification EcoKI complex: enables, IDA PMID:9033396
